Organism: Xenopus laevis
Source: Alliance of Genome Resources disease annotations
Evidence codes: IEA electronic annotation

Associated genes (1):
- ccdc62.L (coiled-coil domain containing 62 L homeolog): implicated via orthology, IEA based on CCDC62 (Hsa)

Disease: spermatogenic failure 67
A spermatogenic failure characterized by globozoospermia that has material basis in homozygous mutation in the CCDC62 gene on chromosome 12q24.31.
Identifier: DOID:0070566
Synonyms: SPGF67
Parent terms: is a autosomal recessive disease; is a male infertility due to globozoospermia
